Bardet-Biedl syndrome 20
Danio rerio, Alliance of Genome Resources disease annotations

A Bardet-Biedl syndrome that is characterized by rod-cone dystrophy, postaxial polydactyly, truncal obesity, renal anomalies, and learning disability, as well as hypogonadism in males and genital abnormalities in females and that has material basis in homozygous mutation in the IFT172 gene on chromosome 2p23.

Identifier: DOID:0081009
Synonyms: BBS20
Parent terms: is a Bardet-Biedl syndrome
Evidence codes: IEA electronic annotation

Associated genes (1):
- ift172 (intraflagellar transport 172): implicated via orthology, IEA based on IFT172 (Hsa)
